larval abdominal 4 lch5 neuron
Drosophila melanogaster, FlyBase phenotype annotations (phenotypic class, or the anatomical structure affected)

Any larval abdominal lch5 neuron (FBbt:00002019) that has its soma located in some larval abdominal segment 4 (FBbt:00001751).

Identifier: FBbt:00002381
Parent terms: is a larval abdominal 4 neuron; is a larval abdominal lch5 neuron

Genes whose perturbation gives this phenotype (5):
- insc (inscuteable): insc<Δ13> (embryonic stage) PMID:9347916
- hth (homothorax): hth<dtl-H321> (embryonic stage) PMID:9463350; hth<dtl-S142204> (embryonic stage) PMID:9463350; hth<dtl-S132307b> (embryonic stage) PMID:9463350; 5 more
- ttk (tramtrack): ttk<1e11> PMID:9875855
- abd-A (abdominal A): abd-A<K622> (embryonic stage) PMID:9463350
- exd (extradenticle): exd<1> (embryonic stage) PMID:9463350
